Transcription factor: TCF7 (transcription factor 7)
Organism: Homo sapiens
Source: TFLink, small- and large-scale evidence

Targets (3470):
A1BG, A2M, AAAS, AACS, AAGAB, AAMDC, AAMP, AANAT, AARS2, AASS, ABCA10, ABCA3, ABCA4, ABCB10, ABCC11, ABCC2, ABCC4, ABCD3, ABCD4, ABHD11, ABHD12, ABHD14A-ACY1, ABHD16A, ABHD2, ABLIM2,
ABT1, ABTB2, ACAA1, ACACB, ACAD10, ACAD9, ACBD3, ACBD5, ACBD6, ACE2, ACKR2, ACO2, ACOT13, ACP2, ACP6, ACSL3, ACSL5, ACSL6, ACSM1, ACTB, ACTL6B, ACTR10, ACTR1A, ACVR1, ACVR1C,
ACYP2, ADAM15, ADAM17, ADAMTS3, ADAMTSL2, ADAMTSL5, ADAP2, ADAR, ADARB1, ADAT1, ADAT2, ADCY7, ADCY9, ADGRA3, ADGRE3, ADGRG1, ADH4, ADH6, ADISSP, ADK, ADNP, ADPRS, ADRA1D, ADSL, ADSS1,
AFDN, AFF1, AFG2A, AFG2B, AFMID, AFP, AGFG2, AGK, AGMAT, AGMO, AGPAT1, AGPS, AGT, AGTPBP1, AGXT, AHCYL2, AHI1, AHSA2P, AHSG, AIFM2, AIRIM, AJAP1, AJUBA, AK4, AKAP1,
AKAP11, AKAP5, AKIRIN1, AKR1A1, AKR1C4, AKR1D1, AKR7A2, AKT2, ALAD, ALAS1, ALDH3A1, ALDH3A2, ALDH5A1, ALDH6A1, ALG11, ALG1L1P, ALG5, ALG8, ALG9, ALKBH3, ALKBH4, ALYREF, AMBRA1, AMD1, AMDHD1,
AMN1, AMOTL2, AMPD2, AMPD3, ANAPC13, ANAPC15, ANAPC2, ANG, ANGEL1, ANGPTL1, ANGPTL8, ANK2, ANKIB1, ANKLE2, ANKMY2, ANKRD1, ANKRD12, ANKRD13A, ANKRD13C, ANKRD13C-DT, ANKRD16, ANKRD17, ANKRD23, ANKRD24, ANKRD26,
ANKRD33B, ANKRD39, ANKRD46, ANKRD52, ANKRD6, ANO6, ANO8, ANP32B, ANTXR2, ANTXRL, ANXA2, AOPEP, AOX1, AP1AR, AP2A2, AP2B1, AP3M1, AP3M2, AP4B1, AP4E1, AP4M1, AP5M1, AP5Z1, APBB1IP, API5,
APOA1, APOA2, APOA5, APOB, APOC3, APOF, APOH, APOL1, APPBP2, APPL2, APTX, AQR, ARF1, ARFRP1, ARHGAP1, ARHGAP15, ARHGAP22, ARHGAP24, ARHGAP25, ARHGAP31, ARHGDIA, ARHGEF1, ARHGEF12, ARHGEF17, ARHGEF37,
ARHGEF40, ARID1A, ARID1B, ARID2, ARID3B, ARID4B, ARID5B, ARL14EP, ARL15, ARL5B, ARL6IP1, ARL6IP5, ARL8B, ARLN, ARPC1A, ARPC2, ARPC3, ARPP19, ARRB1, ARSB, ARSF, ARSG, ART5, ASB1, ASB2,
ASB6, ASCC2, ASF1A, ASGR1, ASH1L, ASH2L, ASMTL, ASPNAT, ASPSCR1, ASXL1, ATAD2, ATAD2B, ATAD3A, ATF2, ATG10, ATG4D, ATL2, ATOH8, ATP13A4, ATP1B1, ATP1B3, ATP2A2, ATP2C1, ATP5F1D, ATP5MF-PTCD1,
ATP5PF, ATP6V0A1, ATP6V0B, ATP6V0D1, ATP6V1G2-DDX39B, ATP7B, ATP9B, ATR, ATRN, ATXN1L, ATXN2L, AUP1, AURKA, AURKAIP1, AURKB, AUTS2, AXIN2, AZI2, B3GALNT2, B3GALT4, B3GALT6, B3GAT3, B3GNT3, BABAM2, BACH1,
BACH2, BAD, BAG2, BAHCC1, BAIAP2, BANP, BARHL1, BATF, BAX, BAZ1B, BAZ2A, BAZ2B, BBLN, BBOF1, BBOX1, BBS10, BBS9, BCAR1, BCAR3, BCAT2, BCKDK, BCL2, BCL6, BCL9, BCL9L,
BCLAF1, BCR, BCS1L, BDH1, BECN1, BEND6, BET1L, BFAR, BFSP1, BFSP2, BHLHA9, BHLHE40, BICRA, BIRC2, BIRC3, BIRC5, BIRC6, BKGD, BLCAP, BLNK, BLVRA, BMF, BMP2K, BMPR2, BMS1,
BOD1L1, BORA, BPHL, BPIFB1, BPIFB2, BPTF, BRAF, BRD2, BRD3OS, BRD9, BRDT, BRF2, BRIX1, BRK1, BROX, BRPF1, BRSK1, BRWD1, BSG, BST2, BTBD19, BTK, BUB3, BUD13, BZW1,
C10orf90, C11orf21, C11orf24, C11orf68, C15orf40, C16orf46, C17orf75, C18orf21, C19orf47, C1GALT1, C1orf105, C1orf174, C1orf232, C1orf50, C1orf74, C1QTNF6, C2, C20orf204, C21orf91, C22orf46P, C2CD2L, C2CD4A, C2orf42, C3, C3orf86P,
C4BPA, C4BPB, C4orf36, C6orf120, C6orf47, C6orf52, C8A, C8G, C9orf72, CA5A, CA8, CAB39, CABLES1, CABLES2, CABYR, CADM2, CADM4, CALCOCO2, CALM1, CALM2, CALM3, CALR, CAMK2D, CAMLG, CAMSAP2,
CAPG, CAPRIN1, CAPRIN2, CAPS2, CAPZA2, CARD19, CARMIL3, CARS2, CASKIN2, CASP2, CASP4, CASP9, CASS4, CASZ1, CBFA2T3, CBL, CBLL1, CBR4, CBX3, CBX8, CC2D1B, CCAR2, CCBE1, CCDC106, CCDC107,
CCDC116, CCDC117, CCDC126, CCDC192, CCDC198, CCDC38, CCDC57, CCDC66, CCDC71L, CCDC78, CCDC85B, CCDC85C, CCDC88A, CCDC88C, CCDC90B, CCDC97, CCL15, CCL15-CCL14, CCL20, CCL22, CCL3, CCN2, CCNC, CCND1, CCND2,
CCND3, CCNI, CCNL2, CCR5, CCR7, CCRL2, CCT2, CCT4, CCT6A, CD164, CD19, CD2AP, CD36, CD44, CD55, CD70, CD72, CD74, CD86, CDAN1, CDC14B, CDC16, CDC25A, CDC25C, CDC37,
CDC37L1, CDC42BPA, CDC73, CDCA5, CDCA7, CDCA8, CDH17, CDH2, CDIPT, CDK11B, CDK12, CDK13, CDK17, CDK2, CDK5, CDK5R1, CDK5RAP1, CDK6, CDKL3, CDKN2AIP, CDKN2C, CDV3, CEACAM5, CEACAM6, CEBPE,
CELSR1, CENATAC, CENPA, CENPH, CENPS, CENPW, CEP112, CEP135, CEP170, CEP350, CEP43, CEP44, CEP57, CEP63, CEP68, CEP83, CEP95, CEP97, CERS4, CES1, CETN3, CFAP20, CFAP298-TCP10L, CFAP410, CFAP57,
CFAP68, CFAP74, CFAP99, CFB, CFDP1, CFLAR, CGB1, CGRRF1, CHAC1, CHAF1A, CHAMP1, CHCHD2, CHCHD7, CHD1, CHD1L, CHD2, CHD6, CHD9, CHEK2, CHKA, CHMP1B, CHMP2A, CHN2, CHP1, CHPT1,
CHRAC1, CHRNB1, CHST13, CHST15, CHSY1, CIAO2A, CIAO3, CIB2, CILK1, CIPC, CIRBP, CIROZ, CISH, CITED1, CITED2, CKAP2L, CKAP5, CKS1B, CKS2, CLASP1, CLASP2, CLCF1, CLCN3, CLCN4, CLCN6,
CLDN14, CLDN6, CLDN7, CLEC16A, CLEC17A, CLEC2D, CLEC7A, CLECL1, CLIC1, CLIC4, CLIC5, CLIC6, CLINT1, CLK1, CLK3, CLK4, CLP1, CLPP, CLPX, CLSTN3, CLTC, CLTCL1, CLU, CLUL1, CMSS1,
CMTR1, CNBD2, CNBP, CNIH4, CNOT4, CNOT6, CNOT6L, CNOT7, CNPPD1, CNPY3, CNST, COA4, COA5, COG8, COIL, COL16A1, COL17A1, COL1A2, COL4A2, COL4A3, COL9A2, COLGALT2, COMMD1, COMMD2, COMMD3,
COMMD6, COMTD1, COPA, COPS2, COPS4, COPS7B, COPZ1, COQ4, COQ9, CORO1C, CORO7, COX10, COX16, COX20, COXFA4, COXFA4L3, CP, CPAP, CPB2, CPD, CPEB2, CPEB4, CPED1, CPLANE2, CPLX2,
CPN2, CPNE7, CPOX, CPPED1, CPS1, CPSF1, CPSF3, CPSF4, CPSF4L, CRABP2, CRB1, CRBN, CREB3, CREB3L1, CREBL2, CRELD1, CREM, CRIPTO, CRK, CRKL, CRLS1, CRTC2, CRYBG1, CSF3, CSGALNACT1,
CSK, CSNK1A1, CSNK1D, CSNK1G2, CSRNP2, CSTB, CSTF1, CSTPP1, CTCF, CTIF, CTNNB1, CTSA, CTSB, CTSC, CTSZ, CTTNBP2, CTU2, CUEDC1, CUEDC2, CUL7, CUL9, CUTA, CUX1, CWC27, CXCL12,
CXCL2, CXCL8, CXXC5, CYB561, CYB5A, CYB5D1, CYB5D2, CYB5R4, CYCS, CYGB, CYP17A1, CYP20A1, CYP27A1, CYP2R1, CYP3A43, CYP46A1, CYP4V2, CYP7A1, CYREN, CYS1, CYTH1, CZIB, DAAM1, DAB1, DAB2IP,
DAGLB, DAPK2, DCAF17, DCAF8, DCBLD2, DCDC2, DCLRE1B, DCP1A, DCP1B, DCPH1, DCUN1D4, DCUN1D5, DCXR, DDHD2, DDI2, DDIT3, DDIT4, DDR2, DDRGK1, DDX31, DDX46, DDX47, DDX5, DDX50, DDX51,
DDX55, DDX59, DDX6, DECR1, DECR2, DEF6, DEGS1, DENND10, DENND4A, DENND6B, DEPDC1B, DEPDC4, DEPP1, DESI1, DGCR6L, DGCR8, DGKA, DGKD, DHDDS, DHRS13, DHRS2, DHRS3, DHRS4L2, DHTKD1, DHX8,
DIABLO, DIAPH1, DIAPH2, DIDO1, DIO1, DIP2A, DIP2C-AS1, DISC1, DISP3, DIXDC1, DKK1, DLC1, DLG4, DLX3, DMAP1, DMGDH, DMTF1, DMTN, DNAAF3, DNAAF5, DNAJB2, DNAJB4, DNAJC1, DNAJC11, DNAJC16,
DNAJC19, DNAJC2, DNAJC25, DNAJC25-GNG10, DNAJC27, DNAJC5, DNAJC9, DNLZ, DNM1, DNMT3B, DNPH1, DOCK6, DOK1, DOP1A, DOP1B, DOT1L, DPH7, DPP8, DPP9, DPY19L4, DR1, DRAP1, DRC7, DRC9, DRG2,
DSP, DST, DSTYK, DTWD1, DTWD2, DUS1L, DUSP1, DUSP10, DUSP16, DUSP19, DUSP23, DUSP4, DUSP6, DVL2, DYNC1H1, DYNC1I2, DYNC2I1, DYNC2I2, DYNLL1, DYNLT2, DYNLT2B, DYNLT4, DYRK3, E2F3, E2F6,
E4F1, ECE1, ECT2, EDC4, EDDM3B, EDF1, EEA1, EED, EEF1AKMT4-ECE2, EEF1D, EEF2, EEFSEC, EEIG1, EEPD1, EFCAB7, EFL1, EFNA1, EFNA4, EGR1, EHBP1, EHBP1L1, EHD4, EHF, EHMT1, EI24,
EIF1AD, EIF1B, EIF2A, EIF2AK4, EIF2B1, EIF2B4, EIF2D, EIF3A, EIF3F, EIF3M, EIF4A2, EIF4E, EIF4H, EIF5B, ELAPOR1, ELAPOR2, ELAVL3, ELF1, ELK4, ELP1, ELP2, ELP3, ELP6, EMC1, EMC7,
EMC8, EMC9, EME1, EME2, EMG1, EMILIN2, EML2, ENAM, ENC1, ENDOV, ENO1, ENO2, ENOPH1, ENPP2, ENPP3, ENTPD5, ENTPD6, ENTREP2, EOGT, EPB41, EPB41L2, EPB41L4B, EPC1, EPC2, EPCAM,
EPHA2, EPHB3, EPHB4, EPO, EPOR, EPRS1, EPS15, EPS8L2, EPS8L3, ERAP1, ERAP2, ERBB2, ERF, ERLIN2, ERMARD, ERMP1, ERN1, ESCO1, ESD, ESF1, ESPN, ESS2, ESYT1, ESYT2, ETFA,
ETFB, ETV3, ETV4, ETV5, ETV6, EXD1, EXD2, EXD3, EXOC5, EXOC6, EXOC7, EXOSC3, EXOSC4, EXOSC6, EYS, EZH2, EZR, F2, F2RL3, F8, FABP1, FADS1, FAF1, FAHD2A, FAM107B,
FAM114A2, FAM131A, FAM13A, FAM169A, FAM20C, FAM216A, FAM222A, FAM227B, FAM228B, FAM3B, FAM3C, FAM43A, FAM47E, FAM53B, FAM76B, FAM78A, FAM89B, FAM8A1, FAM91A1, FANCA, FANCB, FANCC, FANCD2, FANCI, FASTK,
FASTKD5, FBF1, FBH1, FBLN1, FBRS, FBXL13, FBXL17, FBXL8, FBXO17, FBXO22, FBXO28, FBXO30, FBXO31, FBXO34, FBXO36, FBXO38, FBXO4, FBXO42, FBXO8, FBXO9, FBXW2, FBXW5, FBXW8, FCER2, FCHO2,
FCHSD2, FCRL5, FDXACB1, FERMT1, FGA, FGD4, FGF18, FGF20, FGF21, FGF7, FGFR4, FGGY, FGL1, FH, FIBCD1, FIBP, FKBP14, FKBP15, FKBP3, FKBP7, FKBP8, FKBPL, FKSG59, FKTN, FLOT1,
FLYWCH1, FMC1, FMO5, FN3K, FNBP1, FNDC3A, FNDC3B, FNIP1, FOLR3, FOSL2, FOXA1, FOXA2, FOXJ3, FOXK1, FOXK2, FOXN2, FOXN3, FOXO3, FOXP1, FOXP4, FOXRED1, FOXRED2, FPR1, FRA10AC1, FRAS1,
FRG1, FRMD5, FRS3, FSAF1, FSCN1, FSD1, FTH1, FTL, FTSJ1, FUNDC2, FUT1, FUT5, FZD1, FZD3, FZD5, FZD9, G0S2, G6PC3, GABARAP, GABARAPL2, GABPB1, GABRA6, GABRB2, GABRE, GADD45B,
GAK, GALE, GALK2, GALNT4, GAR1, GAS1, GATAD1, GATC, GATM, GBA1, GCLM, GCN1, GDF15, GDPD3, GEMIN6, GEMIN7, GEMIN8, GET4, GFER, GFM2, GGCX, GGH, GID8, GIN1, GINS4,
GIPC2, GLB1, GLB1L, GLB1L3, GLI4, GLMP, GLRX, GLT8D1, GLTPD2, GLUD1, GMCL1, GMDS, GMEB2, GNA13, GNAI3, GNAL, GNB1L, GNG10, GNG4, GNG5, GNL3, GNPAT, GNPTG, GOLGA3, GOLGA6L2,
GOLGA6L7, GOLGA8M, GOLGA8N, GOLM1, GOLPH3, GOSR1, GOSR2, GOT2, GP1BB, GP2, GP6, GPANK1, GPAT4, GPCPD1, GPN3, GPR146, GPR15, GPR160, GPR17, GPR171, GPR3, GPR35, GPRC5C, GPSM3, GPX2,
GRB2, GRB7, GREB1, GRHL3, GRIN3B, GRP, GSK3A, GSN, GSPT1, GSR, GSTA4, GSTCD, GSTO1, GSTP1, GTF2E2, GTF2F2, GTF2H3, GTF2H4, GTF2I, GTF2IRD1, GTF3C1, GTF3C3, GTF3C4, GTPBP3, GUK1,
GUSB, GVQW3, GXYLT1, H1-0, H1-10, H1-2, H1-4, H1-5, H2AC11, H2AC4, H2BC11, H2BC13, H2BC4, H2BC5, H3C1, H4C1, H6PD, HABP4, HAGH, HAL, HAUS4, HAUS8, HBQ1, HBS1L, HDAC5,
HDAC6, HDAC8, HEBP2, HECTD3, HECW1, HEG1, HELQ, HELZ, HEMGN, HERC1, HES1, HES4, HEXB, HEXIM1, HEXIM2, HGH1, HIBADH, HIKESHI, HILPDA, HINT1, HINT3, HIP1, HIRA, HIVEP1, HJURP,
HLA-DMB, HLCS, HMBOX1, HMCN1, HMGA1, HMGB1, HMGN1, HMGN4, HMGXB3, HMMR, HMOX1, HMX3, HNF1A, HNMT, HNRNPA0, HNRNPF, HNRNPK, HNRNPLL, HNRNPU, HNRNPUL1, HNRNPUL2, HNRNPUL2-BSCL2, HOATZ, HOMEZ, HOOK3,
HORMAD2, HOXA9, HOXB4, HOXB5, HOXB9, HP, HPCAL1, HPD, HPN, HPS3, HRAS, HSBP1L1, HSCB, HSD17B11, HSD17B12, HSD17B2, HSD17B4, HSD17B8, HSDL2, HSF2BP, HSF4, HSP90B1, HSPA1A, HSPA1B, HSPA4,
HSPA9, HSPB1, HSPB6, HSPD1, HSPE1, HSPE1-MOB4, HTR5A, HTRA2, HTT, HUS1, HVCN1, HYI, IARS1, IBA57, ICE2, ID1, ID2, IDH3A, IDI1, IER2, IER3, IER5, IER5L, IFI44, IFRD1,
IFT122, IFT140, IFT20, IFT38, IFT56, IGDCC3, IGF2BP1, IGF2BP2, IGF2BP3, IGF2R, IGFBP1, IGFL4, IGHMBP2, IGHV3-48, IGKV4-1, IGLC7, IGLV1-47, IGSF23, IKBKG, IKZF2, IKZF3, IKZF4, IL16, IL17RA, IL17RD,
IL18RAP, IL1R1, IL1RN, IL40, IL4I1, IL5, IL5RA, IL9R, ILF3, IMMP2L, IMPACT, INAFM2, INCENP, ING1, ING4, INHBE, INKA1, INO80, INO80B, INO80B-WBP1, INO80C, INPP5F, INPP5K, INTS1, INTS10,
INTS12, INTS14, INTS4, INTS5, INTS9, INTU, IPO13, IPO4, IPO7, IQANK1, IQCE, IQCH, IQCN, IQGAP2, IRAG2, IRAK4, IRF1, IRF2, IRF2BP2, IRF2BPL, IRS1, ISG15, ISM2, IST1, ITGAL,
ITGAV, ITGB1BP1, ITGB5, ITIH1, ITIH2, ITPR1, ITPR2, ITPRIP, IVL, IZUMO4, JADE1, JAG1, JAML, JARID2, JKAMP, JMJD1C, JMJD4, JMY, JPT2, JRK, JRKL, JSRP1, JUNB, KANSL1, KANSL1L,
KANTR, KAT14, KAT2B, KAT6A, KATNIP, KBTBD2, KBTBD4, KCNA6, KCNH1, KCNH2, KCNK12, KCNMB1, KCTD10, KCTD5, KCTD6, KDM1A, KDM1B, KDM2B, KDM3B, KDM5B, KDM5C, KDM6B, KDM7A, KDSR, KEAP1,
KHDC4, KHDRBS3, KHK, KIAA0825, KIAA1143, KIAA1217, KIAA1586, KIAA1958, KIF11, KIF15, KIF16B, KIF18A, KIF22, KIF26B, KIF2A, KIF9, KIFC1, KIFC3, KLC4, KLF13, KLHDC10, KLHDC4, KLHDC9, KLHL18, KLHL20,
KLHL22, KLHL26, KLHL27, KLHL36, KLK1, KLK6, KLLN, KLRC3, KLRG1, KMO, KMT2A, KMT2C, KMT2D, KMT2E, KMT5B, KNOP1, KNTC1, KPNA1, KRABD2, KRABD3, KRAS, KREMEN2, KRIT1, KRT10-AS1, KRT18,
KRT8, KRTAP3-1, KRTAP5-7, KSR1, KXD1, L3MBTL1, LACTB2, LAMA3, LAMC3, LAMP1, LAMP3, LARGE2, LARP1B, LAS1L, LBX2, LCAT, LCN8, LDLR, LDLRAD4, LEAP2, LEF1, LEMD1, LETM1, LGMN, LGR4,
LGR5, LHB, LHFPL1, LHX4, LIG3, LIM2, LIMS2, LIN28A, LIN28B, LIN54, LLGL2, LMBR1, LMF2, LMLN, LMNB1, LMO2, LMO4, LMO7, LMTK2, LNPEP, LOC112694756, LOX, LPAR6, LPCAT3, LPXN,
LRCH3, LRCH4, LRIG1, LRMDA, LRP1, LRP10, LRP12, LRP3, LRRC10B, LRRC37A3, LRRC3C, LRRC40, LRRC42, LRRC47, LRRC56, LRRC59, LRRC75A, LRRC8B, LRRC8D, LRRC9, LRRCC1, LRRN4, LRSAM1, LRWD1, LSAMP,
LSG1, LSM11, LSM5, LSP1, LTAP1, LTBP1, LTO1, LUC7L2, LUC7L3, LY6G5C, LY6G6D, LY6G6E, LYRM4, LYSMD1, LYZ, LZIC, LZTFL1, LZTR1, MAB21L3, MAB21L4, MACF1, MAD2L1BP, MADCAM1, MAF, MAF1,
MAFG, MAG, MAGED2, MAGI3, MAGOH, MAMDC2, MAML1, MAN1A2, MAN2A2, MAN2C1, MAOB, MAP1LC3B, MAP2K1, MAP2K2, MAP2K5, MAP2K7, MAP3K1, MAP3K10, MAP3K21, MAP3K4, MAP3K5, MAP3K7, MAP3K8, MAP3K9, MAPK1,
MAPK1IP1L, MAPK8IP3, MAPKAP1, MAPKAPK3, MAPKAPK5, MAPKBP1, MAPRE1, MARCHF2, MARCHF6, MARCKSL1, MARF1, MARK4, MASP1, MAST4, MAT2A, MATCAP2, MATN3, MAZ, MBD3L1, MBD6, MBL2, MBNL3, MBOAT1, MBTD1, MBTPS2,
MCAT, MCCC2, MCEE, MCIDAS, MCM3AP, MCM4, MCOLN1, MCRIP1, MCRIP2, MCTP2, MDH1, MDM2, MDM4, MEAF6, MECR, MED1, MED14, MED15, MED18, MED22, MED23, MED6, MED9, MEGF9, MEIS2,
MEP1A, MEPCE, MESD, MET, METTL16, METTL18, METTL23, METTL26, METTL5, METTL9, MEX3B, MFAP3, MFF, MFGE8, MFNG, MFSD11, MGAT2, MGAT4A, MGAT4B, MGAT5, MGST2, MIA3, MIB2, MICALL2, MID1IP1,
MINDY2, MISO1, MITD1, MIX23, MIXL1, MKLN1, MKNK2, MKRN2, MKRN3, MLEC, MLH1, MLIP, MLLT10, MLLT3, MLLT6, MLXIP, MMP15, MND1, MNDA, MNT, MOB4, MOGAT3, MORC3, MORN1, MOSPD2,
MPEG1, MPHOSPH8, MPLKIP, MPP1, MPRIP, MPV17, MRAS, MRFAP1L1, MRGBP, MRPL1, MRPL16, MRPL18, MRPL2, MRPL20, MRPL21, MRPL27, MRPL3, MRPL30, MRPL39, MRPL40, MRPL44, MRPL46, MRPL58, MRPL9, MRPS10,
MRPS14, MRPS23, MRPS31, MRPS34, MRTFA, MS4A6A, MSH5, MSI2, MSLN, MSRB1, MT1X, MTCH1, MTCL2, MTERF4, MTF2, MTHFD1L, MTIF2, MTLN, MTMR12, MTMR9, MTRES1, MTRF1L, MTSS2, MTUS1, MTX2,
MVB12A, MVB12B, MX2, MXI1, MYB, MYCL, MYDGF, MYH7B, MYL12A, MYLIP, MYO10, MYO16, MYO1B, MYO5A, MYO9B, MYOCOS, MYT1, MZT1, MZT2A, MZT2B, N4BP1, N4BP2, NAA11, NAA40, NAALADL2,
NACC1, NAGS, NALF1, NAMPT, NANOS3, NAPEPLD, NAPG, NARF, NATD1, NBPF1, NCAPG2, NCAPH2, NCBP2, NCBP2AS2, NCBP3, NCMAP, NCOA1, NCOA3, NCOA4, NCOA5, NCOA7, NDC1, NDE1, NDEL1, NDRG2,
NDST2, NDUFA7, NDUFAB1, NDUFAF1, NDUFAF4, NDUFAF5, NDUFB1, NDUFB10, NDUFB11, NDUFB7, NDUFC2-KCTD14, NDUFS3, NDUFS7, NDUFV1, NEDD4, NEDD9, NEFH, NEGR1, NEK1, NEK2, NEK4, NEK6, NEK7, NELFB, NELFCD,
NELFE, NEMP2, NEU1, NEURL2, NEURL3, NEURL4, NFASC, NFAT5, NFATC2, NFATC3, NFATC4, NFE2, NFE2L2, NFKB2, NFKBIA, NFKBIZ, NFS1, NFYC, NGLY1, NHERF2, NHSL1, NIBAN1, NIBAN3, NIF3L1, NIN,
NIP7, NIPBL, NKAPD1, NKD1, NKIRAS1, NKPD1, NKTR, NLE1, NME1, NME2, NME3, NMI, NMNAT1, NMUR1, NOC4L, NOCT, NOD2, NODAL, NOL10, NOL11, NOL7, NOL9, NOM1, NOMO3, NOP10,
NOP16, NOP53, NOS1AP, NOTUM, NOXA1, NOXO1, NPAT, NPDC1, NPHS1, NPIPB2, NPW, NQO2, NR0B2, NR1D1, NR1I3, NR2C1, NR2C2, NR2F1, NR2F2, NR2F6, NR4A1, NR4A3, NRBP1, NRDE2, NRF1,
NRXN3, NSA2, NSD2, NSD3, NSL1, NSMAF, NSMCE3, NSMCE4A, NSMF, NSUN6, NT5E, NT5M, NTAQ1, NTRK1, NUB1, NUDC, NUDT15, NUDT18, NUDT19, NUDT3, NUDT6, NUDT7, NUDT9, NUP133, NUP153,
NUP160, NUP214, NUP43, NUP50, NUP54, NUP93, NUS1, NUTM1, NVL, NXN, NYAP1, OAZ2, ODAD1, ODC1, ODR4, OGDH, OGFOD3, OGG1, OGT, OLFM1, OLR1, OMA1, OPA1, OPA3, OPN3,
ORAI1, ORMDL3, OS9, OSBPL6, OSBPL8, OSGIN1, OTUD3, OTUD5, OTUD7B, OXSM, OXSR1, P2RY12, P4HTM, PAAF1, PAAT, PACC1, PACSIN2, PAFAH2, PALD1, PALM2AKAP2, PALMD, PAM16, PANK1, PANK2, PANX1,
PARD6B, PARL, PARN, PARP1, PARP15, PARP2, PASK, PATL1, PAXBP1, PAXIP1, PBRM1, PC, PCBP1, PCBP2, PCBP4, PCCB, PCED1A, PCED1B, PCGF2, PCID2, PCIF1, PCK1, PCLAF, PCM1, PCNA,
PCNP, PCNX1, PCSK4, PCSK7, PCYT1A, PDCD1LG2, PDCD2, PDCD6, PDE3B, PDE4D, PDE5A, PDE6D, PDGFB, PDGFRB, PDHB, PDIA4, PDK4, PDLIM1, PDLIM2, PDLIM4, PDLIM5, PDLIM7, PDS5A, PDS5B, PDXK,
PDZD8, PDZK1, PEAK3, PEAR1, PEBP1, PEMT, PER1, PER2, PET117, PEX1, PEX11G, PEX13, PEX3, PEX6, PFDN1, PFDN4, PGAM5, PGAP1, PGAP4, PGBD1, PGBD2, PGBD4, PGC, PGLS, PGM2,
PGP, PGS1, PHACTR2, PHAF1, PHB2, PHF10, PHF11, PHF13, PHF19, PHF21A, PHF21B, PHF5A, PHF8, PHIP, PHKB, PHLDA1, PHOSPHO1, PHTF2, PHYHIPL, PI4KA, PIEZO1, PIGBOS1, PIGC, PIGG, PIGL,
PIGO, PIGP, PIGY, PIGZ, PIK3C2A, PIK3R1, PIM1, PIM2, PIM3, PINK1, PITHD1, PITPNA, PITPNM2, PIWIL2, PJVK, PKDCC, PKIB, PKM, PKP4, PLA2G4C, PLA2G6, PLAAT5, PLAG1, PLAGL2, PLBD2,
PLCG2, PLD1, PLD6, PLEC, PLEK, PLEKHA3, PLEKHA8, PLEKHG1, PLEKHG2, PLEKHM3, PLEKHO2, PLG, PLGRKT, PLIN3, PLK2, PLPPR1, PLSCR2, PLSCR4, PLSCR5, PLVAP, PLXDC1, PLXNB1, PMCH, PNLIPRP2, PNMA1,
PNMT, PNN, PNPLA7, PNPLA8, PNRC2, POC1B, POFUT1, POGK, POGLUT2, POLA1, POLA2, POLB, POLD3, POLDIP3, POLE, POLG, POLH, POLM, POLR1F, POLR1G, POLR2A, POLR2L, POLR3A, POLR3B, POLR3C,
POLR3D, POLR3E, POLRMT, POMP, POMT2, POP4, POP5, POR, POU2AF1, POU2F3, POU3F1, POU6F1, PPARGC1A, PPAT, PPFIA3, PPFIBP2, PPHLN1, PPID, PPIF, PPIH, PPIL2, PPIL3, PPIL4, PPIP5K2, PPM1F,
PPM1H, PPOX, PPP1CC, PPP1R12B, PPP1R3E, PPP1R7, PPP1R9B, PPP2CB, PPP2R3B, PPP2R5A, PPP2R5C, PPP2R5E, PPP6C, PPP6R1, PPP6R3, PRAG1, PRAME, PRAP1, PRCP, PRDM1, PRDM2, PRDX2, PRDX3, PRELID2, PRICKLE1,
PRICKLE4, PRKAB1, PRKAB2, PRKCI, PRKCZ, PRKDC, PRLR, PRMT3, PRMT5, PRMT7, PRODH2, PROSER3, PRPF18, PRPF38B, PRPF6, PRPF8, PRPS2, PRR3, PRRC2B, PRRC2C, PRRG2, PRRT1, PRSS23, PRSS27, PSCA,
PSD, PSD3, PSD4, PSEN1, PSENEN, PSIP1, PSMA1, PSMA6, PSMB1, PSMB6, PSMB7, PSMC1, PSMD3, PSMD4, PSMD8, PSMD9, PSMF1, PSMG1, PSMG3, PSTK, PSTPIP1, PTCD1, PTEN, PTGDR2, PTGES3,
PTGFRN, PTGR3, PTK2, PTK2B, PTP4A2, PTPN18, PTPN21, PTPRO, PTPRS, PTPRU, PUM1, PUM2, PUM3, PUS10, PUS7L, PUSL1, PVRIG, PXK, PXMP2, PXT1, PYGO1, PYURF, PYY, QDPR, QPCT,
QPCTL, QTGAL, QTMAN, QTRT1, R3HDM2, RAB11A, RAB11FIP3, RAB12, RAB1A, RAB21, RAB27A, RAB31, RAB34, RAB3IL1, RAB5IF, RABEP2, RABEPK, RABGAP1L, RAD1, RAD17, RAD54L, RAF1, RAG1, RALGPS2, RAN,
RANBP1, RANBP2, RAP1GDS1, RAP2B, RAPGEF6, RARA, RARS1, RASAL2, RASGRP4, RASSF4, RASSF5, RBBP4, RBBP5, RBIS, RBKS, RBL1, RBL2, RBM10, RBM15, RBM15B, RBM17, RBM23, RBM25, RBM28, RBM38,
RBM39, RBM41, RBM45, RBM48, RBM6, RBMX, RBP4, RBSN, RC3H1, RCAN1, RCL1, RCN1, RCOR1, RCOR3, RCSD1, RDH10, RDH12, RECQL5, REPIN1, RER1, RESF1, REST, REV1, REXO1, REXO4,
REXO5, RFC2, RFC3, RFESD, RFFL, RFTN1, RFX1, RFX2, RFX3, RFX8, RGMB, RGN, RGS1, RGS3, RGS5, RHAG, RHEX, RHOBTB3, RHOC, RHOG, RHOH, RIC1, RIC8A, RICTOR, RIF1,
RINT1, RIPK1, RIPOR2, RIPPLY3, RMC1, RMDN2, RMI1, RMND1, RNASE4, RNASE6, RNASEH1, RNASEH2B, RNASET2, RNF10, RNF103, RNF115, RNF138, RNF141, RNF151, RNF166, RNF170, RNF187, RNF20, RNF214, RNF227,
RNF44, RNF5, RNFT2, RO60, ROBO1, ROCK2, ROMO1, RPAIN, RPAP1, RPGR, RPL12, RPL13, RPL15, RPL23, RPL27, RPL29, RPL34, RPL36A-HNRNPH2, RPL36AL, RPL37, RPL38, RPL3L, RPL6, RPP40, RPRD1A,
RPRD1B, RPS10, RPS10-NUDT3, RPS15, RPS15A, RPS17, RPS20, RPS27, RPS27L, RPS6KA2, RPS6KB2, RPS7, RRAGA, RRBP1, RREB1, RRP1, RRP15, RRP1B, RRP7A, RSBN1, RSBN1L, RSPH14, RSPO2, RSRC2, RSRP1,
RTBDN, RTCB, RTF2, RTKN, RTL10, RTN4, RTRAF, RUNX3, RUSC2, RWDD1, RWDD3, RXFP3, RXRB, S1PR1, SAA2, SAA2-SAA4, SAAL1, SACK1A, SACK1D, SACK1H, SAE1, SAFB2, SAMD10, SAMD11, SAMD4B,
SAMM50, SAR1A, SAR1B, SARM1, SASS6, SAT2, SAV1, SAXO1, SBNO1, SCAF8, SCAND3, SCAPER, SCARB1, SCD, SCFD1, SCFD2, SCG5, SCLY, SCN4A, SCN9A, SCRIB, SCRT1, SCT, SCUBE1, SCYL2,
SDCCAG8, SDE2, SDF2L1, SDF4, SDR39U1, SEC13, SEC22B, SEC24A, SEC24C, SEC63, SECISBP2L, SELENOH, SELENOP, SELENOW, SEMA3C, SEMA4C, SEMA6A, SENP5, SEPTIN11, SEPTIN8, SEPTIN9, SERGEF, SERPINA1, SERPINA11, SERPINA12,
SERPINA7, SERPINB1, SERPINB2, SERPINB9, SERPINE1, SERPINF1, SERTAD2, SESN3, SETD2, SETD5, SETX, SF1, SF3A2, SF3A3, SF3B6, SFI1, SFSWAP, SFTA2, SFXN5, SGK1, SGPL1, SGPP1, SGPP2, SGSM2, SH2B1,
SH2B3, SH2D4A, SH2D6, SH3BGRL2, SH3D19, SH3GL1, SH3GLB2, SH3TC2, SH3YL1, SHANK2, SHBG, SHC1, SHFL, SIK2, SIL1, SIPA1, SIRT1, SIRT5, SIRT6, SIX5, SKIC2, SKIL, SLAIN1, SLBP, SLC10A7,
SLC11A1, SLC12A2, SLC13A3, SLC16A1, SLC16A3, SLC16A5, SLC17A2, SLC17A7, SLC19A2, SLC1A4, SLC20A1, SLC22A11, SLC22A23, SLC24A1, SLC25A1, SLC25A10, SLC25A12, SLC25A13, SLC25A14, SLC25A25, SLC25A28, SLC25A36, SLC25A45, SLC25A46, SLC25A51,
SLC26A4, SLC27A5, SLC29A1, SLC29A3, SLC2A4, SLC30A1, SLC31A1, SLC33A1, SLC33A2, SLC35A2, SLC35D2, SLC35D4, SLC35E3, SLC35F6, SLC35H1, SLC36A1, SLC38A11, SLC38A2, SLC38A6, SLC38A8, SLC39A11, SLC39A3, SLC39A5, SLC39A6, SLC39A8,
SLC3A2, SLC41A2, SLC44A1, SLC44A4, SLC45A4, SLC4A2, SLC4A4, SLC51B, SLC61A1, SLC66A1, SLC6A19, SLC75A1, SLC7A11, SLC7A4, SLC7A6, SLC7A6OS, SLC7A8, SLC9A1, SLCO4A1, SLMAP, SLTM, SLX9, SMAD3, SMAD6, SMAD7,
SMAGP, SMARCA4, SMARCC2, SMARCD2, SMARCE1, SMCO4, SMG5, SMG6, SMIM12, SMIM13, SMIM15, SMIM29, SMIM8, SMNDC1, SMPD1, SMPD3, SMPD4, SMS, SNAI2, SNAI3, SNAP23, SNAP29, SNAP47, SNAPC3, SNAPC4,
SNAPC5, SNRK, SNRNP200, SNRPA1, SNRPC, SNRPD1, SNRPD2, SNRPD3, SNX1, SNX14, SNX17, SNX18, SNX19, SNX29, SNX3, SOCS2, SOCS3, SOCS4, SON, SORBS1, SORBS3, SORL1, SORT1, SOS1, SOWAHB,
SOX14, SOX6, SP100, SP110, SP140, SP5, SP7, SP8, SP9, SPAG4, SPAG5, SPAST, SPATA1, SPATA20, SPATA33, SPCS1, SPG11, SPHK1, SPHK2, SPI1, SPIRE1, SPIRE2, SPOCK2, SPON2, SPPL2A,
SPRED2, SPRING, SPRR2A, SPRY1, SPRYD4, SPTBN4, SPTLC1, SRARP, SRCIN1, SRD5A3, SREK1IP1, SRFBP1, SRGAP1, SRGN, SRP54, SRRM3, SRSF1, SRSF11, SRSF2, SRSF4, SRSF7, SRSF9, SRXN1, SSBP1, SSNA1,
SSR2, SSRP1, SSTR5, SSUH2, SSX2IP, ST18, ST3GAL1, ST6GAL1, ST6GALNAC3, ST6GALNAC6, ST7, ST8SIA6, STAG1, STARD7, STAT1, STAT2, STAU1, STEAP2, STIM2, STK10, STK3, STK38L, STK4, STKLD1, STMN3,
STMP1, STN1, STON2, STPG4, STRADA, STRBP, STS, STT3B, STX10, STX16, STX16-NPEPL1, STX18, SUB1, SUCLA2, SUDS3, SUFU, SUGCT, SUGP1, SULF2, SULT2A1, SUMF1, SUPT3H, SUPT4H1, SUPT7L, SURF4,
SURF6, SUV39H2, SWI5, SYDE2, SYN1, SYN3, SYNCRIP, SYNE2, SYNGAP1, SYNRG, SYP, SYT17, SYT7, SYTL3, SZRD1, TAB3, TACC1, TACC3, TACO1, TACSTD2, TADA1, TAF1, TAF13, TAF15, TAF1B,
TAF3, TAF7, TAF8, TAF9, TAFAZZIN, TAL1, TAMM41, TANK, TAOK1, TAP2, TARS2, TAS1R1, TASL, TASOR, TASOR2, TATDN3, TAX1BP3, TBC1D13, TBC1D15, TBC1D16, TBC1D4, TBC1D8, TBCD, TBCE, TBCK,
TBL1X, TBL2, TBL3, TBP, TBX1, TBX3, TBX6, TBXA2R, TCEAL1, TCF12, TCF3, TCF4, TCF7, TCF7L2, TCFL5, TCHP, TCP11L2, TDRD7, TEFM, TES, TESPA1, TET1, TET2, TEX10, TEX14,
TEX15, TEX22, TEX261, TF, TFAM, TFAP4, TFB2M, TFEB, TFRC, TGFB1, TGFBI, TGIF1, TGM4, TGM6, TGS1, THADA, THAP1, THAP12, THAP4, THAP5, THAP7, THAP9, THG1L, THOC1, THSD8,
THYN1, TIA1, TIAL1, TIGD1, TIGD2, TIGD5, TIMCC, TIMM22, TIMM29, TIMM9, TIMMDC1, TINAGL1, TINF2, TIPIN, TJP2, TJP3, TK1, TK2, TKFC, TLCD3B, TLE3, TLE4, TLE6, TLK2, TLNRD1,
TLR1, TLR6, TM2D3, TM4SF19, TMA16, TMBIM1, TMBIM6, TMC8, TMCC1, TMCO1, TMCO6, TMED2, TMED7, TMED9, TMEM116, TMEM123, TMEM127, TMEM128, TMEM134, TMEM138, TMEM158, TMEM161A, TMEM170B, TMEM175, TMEM177,
TMEM179B, TMEM181, TMEM182, TMEM212, TMEM222, TMEM230, TMEM238, TMEM242, TMEM243, TMEM248, TMEM250, TMEM255A, TMEM259, TMEM265, TMEM267, TMEM33, TMEM41A, TMEM41B, TMEM50B, TMEM51, TMEM60, TMEM63A, TMEM65, TMEM68, TMEM79,
TMEM87B, TMEM91, TMOD1, TMOD3, TMPPE, TMPRSS7, TMPRSS9, TMSB4X, TMX4, TNFAIP1, TNFAIP3, TNFAIP8, TNFRSF10C, TNFRSF21, TNFRSF9, TNFSF4, TNIK, TNIP2, TNIP3, TNKS, TNPO3, TNRC18, TNRC6B, TNRC6C, TNS2,
TNS4, TOLLIP, TOM1L1, TOMM20, TOMM22, TOMM40, TOMM6, TOMM7, TOP1, TOP1MT, TOP3B, TOR1A, TOR1B, TOR4A, TP53BP2, TP53INP2, TP63, TPBG, TPD52L2, TPGS1, TPGS2, TPK1, TPM1, TPM4, TPRG1,
TRADD, TRAF4, TRAF6, TRAJ10, TRAJ11, TRAJ12, TRAJ31, TRAJ32, TRAJ33, TRAJ34, TRAJ45, TRAJ46, TRAJ47, TRAJ48, TRAJ49, TRAJ6, TRAJ7, TRAM1, TRAP1, TRAPPC10, TRAPPC14, TRAPPC5, TRAPPC9, TRBV30, TRDJ1,
TRDMT1, TRERF1, TRIAP1, TRIB1, TRIB3, TRIM24, TRIM25, TRIM29, TRIM34, TRIM35, TRIM50, TRIM52, TRIM66, TRIM67, TRIM69, TRIP12, TRIP13, TRIP4, TRMO, TRMT1, TRMT13, TRMT2A, TRMT61B, TRNAU1AP, TRNT1,
TRUB2, TSEN15, TSEN54, TSHZ1, TSLIG1, TSLIG3B, TSLIG3C, TSNARE1, TSPAN10, TSPAN4, TSPOAP1, TSR2, TSR3, TSSC4, TTC21A, TTC21B, TTC27, TTC31, TTC32, TTC33, TTC38, TTC4, TTC7A, TTC9B, TTC9C,
TTI1, TTI2, TTL, TTLL4, TUBA1B, TUBA1C, TUBA4A, TUBB2A, TUBGCP3, TUBGCP5, TUFM, TXLNA, TXNDC5, TXNIP, TYMS, UAP1, UBA2, UBAC2, UBALD2, UBASH3A, UBC, UBE2A, UBE2D1, UBE2D2, UBE2D3,
UBE2J1, UBE2J2, UBE2K, UBE2R2, UBE2S, UBE2V2, UBE3B, UBE3D, UBE4A, UBE4B, UBL7, UBQLN1, UBR3, UBR4, UBTF, UBXN1, UBXN10, UBXN2A, UCHL3, UCHL5, UGCG, UGGT1, UGP2, UGT2A3, UGT2B10,
UGT2B4, UGT2B7, ULBP1, ULK3, ULK4, UNC45A, UNC50, UNC5B, UNK, UPF2, UPF3A, UPP2, UQCC4, UQCC6, UQCRH, URB1, UROD, USHBP1, USP24, USP3, USP38, USP42, USP49, USP54, USP6NL,
USP9X, UTP14A, UTP18, UTP25, UTP3, UTP4, UTRN, UXT, VAMP2, VAMP4, VAMP8, VARS1, VARS2, VAV1, VCAM1, VCAN, VDAC3, VEGFA, VGF, VGLL4, VILL, VIM, VIRMA, VMP1, VNN3P,
VPS13C, VPS13D, VPS25, VPS26C, VPS28, VPS29, VPS33A, VPS37D, VPS51, VPS9D1, VRTN, VSTM4, VTN, VWA1, VWA5B2, VWA7, VWC2, WASL, WBP2, WDHD1, WDPCP, WDR11, WDR19, WDR20, WDR24,
WDR25, WDR27, WDR37, WDR44, WDR45B, WDR47, WDR59, WDR5B, WDR74, WDR76, WEE1, WIZ, WNK4, WNT11, WRNIP1, WSB2, XK, XKR9, XPO1, XPO5, XPO6, XRCC2, XTBD1, XXYLT1, XYLB,
XYLT1, YAE1, YAF2, YAP1, YARS1, YARS2, YBEY, YBX2, YBX3, YDJC, YES1, YIF1B, YIPF2, YIPF7, YJU2, YJU2B, YKT6, YLPM1, YPEL1, YTHDF2, YWHAQ, YY1, YY1AP1, ZBED4, ZBED5,
ZBTB1, ZBTB10, ZBTB20, ZBTB26, ZBTB35, ZBTB38, ZBTB4, ZBTB40, ZBTB6, ZBTB7B, ZBTB7C, ZC3H10, ZC3H11D, ZC3H13, ZC3H18, ZC3H4, ZC3H6, ZC3H7B, ZC3H8, ZC3HC1, ZCCHC12, ZCCHC2, ZCCHC4, ZCCHC7, ZCCHC8,
ZCRB1, ZCWPW2, ZDHHC4, ZDHHC6, ZDHHC7, ZDHHC8, ZFAT, ZFHX3, ZFHX4, ZFP36L1, ZFP36L2, ZFP62, ZFP69B, ZFP91, ZFP91-CNTF, ZFPL1, ZFPM2, ZFX, ZFYVE28, ZFYVE9, ZGPAT, ZGRF1, ZHX1-C8orf76, ZIC2, ZKSCAN1,
ZKSCAN2, ZKSCAN4, ZKSCAN5, ZKSCAN8, ZMIZ1, ZMIZ2, ZMPSTE24, ZMYND19, ZNF106, ZNF121, ZNF142, ZNF148, ZNF160, ZNF165, ZNF184, ZNF205, ZNF212, ZNF217, ZNF219, ZNF248, ZNF250, ZNF263, ZNF268, ZNF276, ZNF280A,
ZNF282, ZNF292, ZNF331, ZNF335, ZNF34, ZNF367, ZNF384, ZNF391, ZNF394, ZNF398, ZNF408, ZNF41, ZNF425, ZNF431, ZNF441, ZNF443, ZNF444, ZNF449, ZNF451, ZNF503, ZNF511, ZNF511-PRAP1, ZNF513, ZNF554, ZNF555,
ZNF558, ZNF561, ZNF563, ZNF567, ZNF569, ZNF57, ZNF570, ZNF577, ZNF579, ZNF580, ZNF581, ZNF586, ZNF589, ZNF593, ZNF594, ZNF598, ZNF608, ZNF609, ZNF615, ZNF621, ZNF622, ZNF623, ZNF669, ZNF670, ZNF670-ZNF695,
ZNF672, ZNF674, ZNF675, ZNF688, ZNF692, ZNF696, ZNF7, ZNF703, ZNF707, ZNF709, ZNF721, ZNF746, ZNF747, ZNF764, ZNF77, ZNF770, ZNF775, ZNF778, ZNF785, ZNF787, ZNF791, ZNF792, ZNF799, ZNF821, ZNF823,
ZNF827, ZNF839, ZNFX1, ZNHIT1, ZNHIT2, ZNRD2, ZNRF1, ZNRF3, ZPBP2, ZRANB2, ZSCAN12, ZSCAN23, ZSCAN9, ZSWIM6, ZSWIM7, ZWINT, ZYG11A, ZYX, ZZEF1, ZZZ3
